Organism: Homo sapiens
Source: MSigDB 2026.2.Hs, Human Phenotype Ontology

Members (44):
- ACTA1 (actin alpha 1, skeletal muscle)
- ANG (angiogenin)
- ANXA11 (annexin A11)
- ATXN2 (ataxin 2)
- CACNA1S (calcium voltage-gated channel subunit alpha1 S)
- CCNF (cyclin F)
- CFAP410 (cilia and flagella associated protein 410)
- CFL2 (cofilin 2)
- CHCHD10 (coiled-coil-helix-coiled-coil-helix domain containing 10)
- CHMP2B (charged multivesicular body protein 2B)
- DAO (D-amino acid oxidase)
- DCTN1 (dynactin subunit 1)
- DES (desmin)
- ERBB4 (erb-b2 receptor tyrosine kinase 4)
- FIG4 (FIG4 phosphoinositide 5-phosphatase)
- FUS (FUS DNA/RNA binding protein)
- GLE1 (GLE1 RNA export mediator)
- GLT8D1 (glycosyltransferase 8 domain containing 1)
- HNRNPA1 (heterogeneous nuclear ribonucleoprotein A1)
- KCNE3 (potassium voltage-gated channel subfamily E regulatory subunit 3)
- KLHL41 (kelch like family member 41)
- LMOD3 (leiomodin 3)
- LRP12 (LDL receptor related protein 12)
- MATR3 (matrin 3)
- NEB (nebulin)
- NEFH (neurofilament heavy chain)
- NEK1 (NIMA related kinase 1)
- OPTN (optineurin)
- PFN1 (profilin 1)
- PRPH (peripherin)
- RNASEH1 (ribonuclease H1)
- RRM2B (ribonucleotide reductase regulatory TP53 inducible subunit M2B)
- SCN4A (sodium voltage-gated channel alpha subunit 4)
- SOD1 (superoxide dismutase 1)
- SQSTM1 (sequestosome 1)
- TAF15 (TATA-box binding protein associated factor 15)
- TARDBP (TAR DNA binding protein)
- TBK1 (TANK binding kinase 1)
- TPM2 (tropomyosin 2)
- TREM2 (triggering receptor expressed on myeloid cells 2)
- UBQLN2 (ubiquilin 2)
- UNC13A (unc-13 homolog A)
- VAPB (VAMP associated protein B and C)
- VCP (valosin containing protein)

Set: HP_FATIGABLE_WEAKNESS_OF_RESPIRATORY_MUSCLES
Fatigable weakness of respiratory muscles. A type of weakness of the muscles involved in breathing (respiration) that occurs after a muscle group is used and lessens if the muscle group has some rest. That is, there is diminution of strength with repetitive muscle actions. [HPO_CONTRIBUTOR:UNCL_mbertoli]
Exact source: HP:0030196
